microRNA set: ARHGAP26
Species: Homo sapiens
Database: miEAA, NPInter mature

microRNAs (12):
- hsa-miR-211-3p
- hsa-miR-455-3p
- hsa-miR-186-3p
- hsa-miR-449b-3p
- hsa-miR-376c-3p
- hsa-miR-218-1-3p
- hsa-miR-34a-3p
- hsa-miR-449a
- hsa-miR-219a-1-3p
- hsa-miR-324-3p
- hsa-miR-34c-5p
- hsa-miR-204-3p
